Organism: Saccharomyces cerevisiae S288C
Source: Alliance of Genome Resources disease annotations
Evidence codes: IEA electronic annotation; IMP mutant phenotype; ISS sequence or structural similarity

Associated genes (1):
- VAS1 (valine--tRNA ligase): implicated via orthology, IEA based on VARS2 (Hsa) | implicated, IMP PMID:31529142; ISS based on VARS2 (Hsa) PMID:31529142

Disease: combined oxidative phosphorylation deficiency 20
A combined oxidative phosphorylation deficiency that has material basis in homozygous or compound heterozygous mutation in the VARS2 gene on chromosome 6p21.33.
Identifier: DOID:0111478
Synonyms: COMBINED OXIDATIVE PHOSPHORYLATION DEFECT TYPE 20; COXPD20; VARS2-RELATED CONDITION; VARS2-RELATED DISORDERS
Parent terms: is a autosomal recessive disease; is a combined oxidative phosphorylation deficiency
